immune receptor activity
Bos taurus, Gene Ontology annotations

Receiving a signal and transmitting it in a cell to initiate an immune response.

Identifier: GO:0140375
Parent terms: is a signaling receptor activity
Child terms with annotated genes: complement receptor activity (5); cytokine receptor activity (94); immunoglobulin receptor activity (7); MHC class I receptor activity (5); MHC class Ib receptor activity (1); MHC class II receptor activity (2)
Aspect: molecular function
Evidence codes: IBA biological aspect of ancestor

Genes annotated directly: enables, IBA (6):
FCAR, G5E5B4, KIR3DL2, KIR3DS1, LOC100852061, NCR1

Further genes annotated to more specific terms (114):
A0A3Q1LRK4 A0A3Q1LWA7 ACKR1 ACKR2 ACKR4 C3AR1 C5AR1 C5AR2 CCR1 CCR10 CCR2 CCR3 CCR4 CCR5 CCR6 CCR7 CCR8 CCR9 CCRL2 CD247 CD3G CD4 CD44 CD74 CMKLR1
CNTFR CSF2RA CSF2RB CSF3R CTSH CX3CR1 CXCR1 CXCR2 CXCR3 CXCR4 CXCR5 CXCR6 E1BNM1 EBI3 EPOR F3 FCER1G FCGR1A FCGR2A FCGR2B FCGR3A FCMR GFRA2 GFRA3 GFRA4
GFRAL GHR GPR25 GPR33 GPR75 IFNAR1 IFNAR2 IFNGR1 IFNGR2 IFNLR1 IL10RA IL11RA IL12B IL12RB1 IL12RB2 IL13RA1 IL13RA2 IL15RA IL17RA IL17RB IL17RC IL17RD IL17RE IL17REL IL18R1
IL18RAP IL1R1 IL1R2 IL1RAP IL1RAPL1 IL1RAPL2 IL20RA IL20RB IL21R IL22RA1 IL22RA2 IL23R IL27RA IL2RA IL2RB IL2RG IL31RA IL33R IL36R IL3RA IL4R IL5RA IL6R IL6ST IL7R
IL9R KLRD1 LEPR LIFR LOC112443512 LOC529196 LOC529792 MAS1 MFSD6 MPL OSMR PIGR PRLR XCR1
